Salipaludibacillus agaradhaerens: curated Gene Ontology annotations
Source: UniProt-GOA
Evidence codes: EXP inferred from experiment

cellulase activity (molecular function, GO:0008810)
- cel5A (Endoglucanase 5A): enables, EXP PMID:9485319; enables, EXP PMID:9718293

mannan endo-1,4-beta-mannosidase activity (molecular function, GO:0016985)
- G1K3N4 (Mannan endo-1,4-beta-mannosidase): enables, EXP PMID:19441796
